Organism: Homo sapiens
Source: ChEA3, ARCHS4 co-expression library
Content: the 300 genes whose expression follows the factor's most closely across public RNA-seq samples

Co-expressed genes (300):
TG, IYD, FOXE1, TSHR, TPO, SLC26A7, INPP5J, SLC26A4, KCNJ16, SLC25A29, PKHD1L1, IGFN1, GPRASP3P1, RAPGEF3, GPX3, CDH16, RGL3, PLA2R1, NKX2-1, AFAP1L2, CLDN16, LIPG, LRP2, CYS1, LCN12,
OTOS, DIO1, AQP2, PAX2, PDE8B, DUOXA1, DUOX1, NPNT, BASP1P1, ENTREP1, NMNAT1P1, UMOD, SLA, BMP8A, BCAM, KCNJ1, CLCNKA, PLPP3, DUOX2, TFCP2L1, NPHS2, GPRC5C, PLEKHH1, WDR72, COL23A1,
PAEP, TPCN1, FNDC1, EPS8L2, MATN2, CLCNKB, KIF12, RAP1GAP, ITGA3, ARHGEF34P, PTPRM, AFF1, HNF1B, KCNQ1, ATP13A4, NUS1P2, SLC34A1, CGNL1, MROH1, KIAA1217, PLXNB2, SCX, CMTM4, ITGA9, COL4A3,
SCNN1A, CLDN3, LAMA5, CRYGN, RXFP1, FZD1, ARHGEF5, COL18A1, ALS2CL, RRBP1, IGFBP7, SLC12A1, APLP2, VPS13D, WWC1, CUBN, AIF1L, TMT1A, ATP1A1, APOL1, PAPLN, TBX3, SLC5A8, EVC, SORD,
MT1F, LTBP4, NPR1, SLC20A2, COL4A4, PLXNB1, ATOH8, PTH1R, OGDHL, ARSD, CSTB, DEPTOR, SLC5A3, HKDC1, RBM47, VSTM4, PADI1, NID2, SNX1, DCDC2, ITPR3, SASH1, SDC2, HOXD9, TINAGL1,
AMOTL2, LTBR, TMC4, AKT2, CRYBG3, ARHGAP29, CORO6, FCGBP, RASD1, DIO2, ZNF804B, FGFRL1, SLC34A2, ID4, TMEM139, MTCH1, KIFC3, TMEM245, LAMC1, FAM167A, DOCK1, DEFB1, B4GALNT3, LRRN4, C2CD4A,
HOXB6, TMEM72, PDZK1IP1, LAMB1, EBF4, PKHD1, MXRA7, LTBP3, OBSL1, CLIC3, HIRA, CDC42BPB, SLC22A6, TINAG, CREB3L2, TOB2, ZBTB7C, IER5L, MST1L, SPINT2, SLCO2A1, ATP11A, KLHL14, UTRN, SOX17,
KIAA1671, CPQ, ADAMTS9, MUC15, ST13P13, CDH1, ADAMTS15, S100A13, AGRN, GOLGA8B, SFTA3, ZCCHC12, GLIS3, ACSF2, GGT3P, WDR86, CALR, HOXD8, ARHGEF17, ARHGEF28, SLC22A12, CYBRD1, DGKI, GTF2I, TRABD2B,
ARHGEF12, NAT8, EPS8L1, LAMB2, ID1, PPP1R13B, MMP15, CDC50B, PLVAP, CCN1, LRIG3, ISM1, CD81, HOXB3, TMEM101, KIRREL1, KCNC3, DAPK2, ACADVL, KCNJ15, CD24, SLC22A2, COL9A3, KIF13B, MAOA,
DOCK9, SYNE2, PDZK1, ELOA3P, TRIOBP, ST3GAL1, MIOX, SEMA3D, ACTN4, SLC17A1, HM13, SCGB2A1, PPFIBP2, LENG8, HS3ST3A1, KCNIP3, TNS2, ECHDC2, ECE1, GPAA1P1, RBMS2, TMEM174, CELSR1, IRS1, SORBS2,
MLEC, FOSL2, SLCO4A1, VEGFA, CNDP2, NIBAN2, MNMIP1, POR, ITGB3, TFF3, FBF1, NOTCH2, ARVCF, NDST1, TMEM252, HOXD4, SDC4, ARHGEF35, GTF3C1, TSC2, LPCAT2, IGSF1, MYOF, BHLHE41, CTSB,
FARP1, CTNND1, OR2A9P, CLDN8, GALNT18, ADAMTS1, TGFA, HEG1, RBPMS, PKP4, NFIC, ITGAV, MYO1C, PARM1, KRT7, NFE2L1, SPATA20, HDAC7, ZBTB4, COL4A2, PTGR3, LZTS2, WNT7A, SOD3, ZSWIM8

Transcription factor: PAX8 (paired box 8)
